# neuron (part 2 of 3)

Organism: Caenorhabditis elegans
Source: Alliance of Genome Resources curated wild-type expression
Further genes annotated only to more specific terms: 2395

Major cell type of nervous tissue, specialized for transmission of information in the form of patterns of impulses.

Genes expressed here, continued:
- hipr-1: (Nematoda Life Stage, in situ reporter) PMID:12651157
- hlh-10: (Nematoda Life Stage, in situ reporter) PMID:17606643
- hlh-11: (Nematoda Life Stage, in situ reporter) PMID:33235199
- hlh-2: (Nematoda Life Stage, immunohistochemistry) PMID:9187144
- hlh-3 (Helix-loop-helix protein 3): (Nematoda Life Stage, expression assay) PMID:29553368
- hlh-34 (Helix-loop-helix 34): (Nematoda Life Stage, in situ reporter) PMID:15338614
- hpk-1: (L4 larva Ce, in situ reporter) PMID:29036198; (adult Ce, in situ reporter) PMID:29036198
- hrg-13: (Nematoda Life Stage, in situ reporter) PMID:15338614
- hrpc-1: (Nematoda Life Stage, in situ reporter) PMID:11997343
- hrpk-1 (Heterogeneous nuclear ribonucleoprotein K homolog): (all stages Ce, expression assay) PMID:31584932
- hsf-1: (Nematoda Life Stage, in situ reporter) PMID:21706021
- hsp-16.41: (Nematoda Life Stage, in situ reporter) PMID:2121610
- hsp-60: (Nematoda Life Stage, in situ reporter) PMID:28283579
- hsp-90 (Heat shock protein 90): (Nematoda Life Stage, in situ reporter) PMID:19401205
- hst-3.2: (Nematoda Life Stage, in situ reporter) PMID:23451335; (Nematoda Life Stage, in situ reporter) PMID:25054285
- hst-6: (Nematoda Life Stage, in situ reporter) PMID:15003172
- htp-3: (Nematoda Life Stage, in situ reporter) PMID:17411345
- idpp-15: (Nematoda Life Stage, in situ reporter) PMID:7581455
- ife-2: (Nematoda Life Stage, in situ reporter) PMID:17277769
- ife-4: (Nematoda Life Stage, in situ reporter) PMID:15338614
- iglr-2: (Nematoda Life Stage, in situ reporter) PMID:33329523
- ilcr-1: (Nematoda Life Stage, in situ reporter) PMID:28099418
- ilcr-2: (Nematoda Life Stage, in situ reporter) PMID:28099418
- ilys-4: (Nematoda Life Stage, in situ reporter) PMID:15723795
- ima-3: (Nematoda Life Stage, in situ reporter) PMID:31417366
- imp-1: (Nematoda Life Stage, in situ reporter) PMID:15533247
- imph-1: (Nematoda Life Stage, in situ reporter) PMID:15338614
- inf-1 (Eukaryotic initiation factor 4A): (Nematoda Life Stage, in situ reporter) PMID:17411345
- ing-3 (Inhibitor of growth protein): (Nematoda Life Stage, in situ reporter) PMID:19015549
- inpp-1: (Nematoda Life Stage, in situ reporter) PMID:26365196
- ins-17: (Nematoda Life Stage, in situ reporter) PMID:27855782
- ins-22: (Nematoda Life Stage, in situ reporter) PMID:17606643
- ins-27: (Nematoda Life Stage, in situ reporter) PMID:33984269
- ins-4: (Nematoda Life Stage, in situ reporter) PMID:34634043; (Nematoda Life Stage, in situ reporter) PMID:31676170
- ins-7: (Nematoda Life Stage, in situ reporter) PMID:18025456
- ints-6 (VWFA domain-containing protein): (Nematoda Life Stage, in situ reporter) PMID:17411345
- inx-1: (Nematoda Life Stage, immunohistochemistry) PMID:12064609
- inx-3 (Innexin-3): (Nematoda Life Stage, immunohistochemistry) PMID:12064609
- irk-3: (Nematoda Life Stage, in situ reporter) PMID:22281198
- isp-1: (Nematoda Life Stage, in situ reporter) PMID:15338614
- isy-1 (Protein isy-1): (Nematoda Life Stage, in situ reporter) PMID:29664006
- itsn-1: (Nematoda Life Stage, in situ reporter) PMID:17942601
- jkk-1: (Nematoda Life Stage, in situ reporter) PMID:10393177
- jmjd-1.2: (all stages Ce, immunohistochemistry) PMID:28126843
- jnk-1: (Nematoda Life Stage, in situ reporter) PMID:10393177
- jph-1: (Nematoda Life Stage, in situ reporter) PMID:33871019
- K10C3.4: (Nematoda Life Stage, in situ reporter) PMID:18824511
- kel-8: (Nematoda Life Stage, in situ reporter) PMID:23449979
- klc-2: (Nematoda Life Stage, in situ reporter) PMID:15338614; (Nematoda Life Stage, in situ reporter) PMID:15563606
- klf-1: (Nematoda Life Stage, in situ reporter) PMID:18680432
- klp-20: (elongating embryo Ce, expression assay) PMID:36893881; (Nematoda Life Stage, expression assay) PMID:29348144; 2 more
- klp-4: (Nematoda Life Stage, in situ reporter) PMID:15338614; (Nematoda Life Stage, expression assay) PMID:29348144
- klp-7: (Nematoda Life Stage, in situ reporter) PMID:23000142; (Nematoda Life Stage, expression assay) PMID:29348144
- kpc-1: (Nematoda Life Stage, in situ reporter) PMID:23932402
- kvs-4: (Nematoda Life Stage, in situ reporter) PMID:26762178
- larp-5: (Nematoda Life Stage, in situ reporter) PMID:25673135
- lars-2: (Nematoda Life Stage, in situ reporter) PMID:12447374
- lat-1: (Nematoda Life Stage, in situ reporter) PMID:19853563; (Nematoda Life Stage, in situ reporter) PMID:15338614
- ldp-1: (Nematoda Life Stage, in situ reporter) PMID:15338614
- let-19: (Nematoda Life Stage, in situ reporter) PMID:15338614
- let-23: (Nematoda Life Stage, expression assay) PMID:33526581
- let-418: (Nematoda Life Stage, in situ reporter) PMID:15338614
- let-607: (Nematoda Life Stage, in situ reporter) PMID:17244357
- let-7: (L3 larva Ce, in situ reporter) PMID:25319259; (L1 larva Ce, in situ reporter) PMID:25319259; 3 more
- let-756: (Nematoda Life Stage, in situ reporter) PMID:15338614; (Nematoda Life Stage, in situ reporter) PMID:15199049
- let-765 (Protein strawberry notch homolog): (Nematoda Life Stage, in situ reporter) PMID:20230814
- let-92: (Nematoda Life Stage, in situ reporter) PMID:15338614
- lgc-12: (Nematoda Life Stage, in situ reporter) PMID:22087002
- lgc-47: (postembryonic Ce, in situ reporter) PMID:22901814
- lgc-56 (Ligand-Gated ion Channel;Ligand-gated ion channel 50): (Nematoda Life Stage, in situ reporter) PMID:34388373
- lgc-57 (Glycine receptor subunit beta-type 4): (Nematoda Life Stage, in situ reporter) PMID:33378642
- lgg-1: (Nematoda Life Stage, in situ reporter) PMID:15338614
- lgg-2: (Nematoda Life Stage, in situ reporter) PMID:20523114
- lim-9: (Nematoda Life Stage, in situ reporter) PMID:17761533
- lin-10: (L3 larva Ce, expression assay) PMID:33526581; (Nematoda Life Stage, in situ reporter) PMID:15338614; 1 more
- lin-11: (elongating embryo Ce, in situ reporter) PMID:28215941; (3-fold embryo Ce, in situ reporter) PMID:28215941; 6 more
- lin-13: (Nematoda Life Stage, in situ reporter) PMID:10880475
- lin-14: (Nematoda Life Stage, in situ reporter) PMID:22692424
- lin-17: (Nematoda Life Stage, in situ reporter) PMID:23376536
- lin-18: (Nematoda Life Stage, in situ reporter) PMID:15369677
- lin-2: (Nematoda Life Stage, expression assay) PMID:33526581; (L3 larva Ce, expression assay) PMID:33526581
- lin-23: (adult Ce, in situ reporter) PMID:15082545; (larva Ce, in situ reporter) PMID:15082545
- lin-28: (Nematoda Life Stage, in situ reporter) PMID:9054503; (Nematoda Life Stage, in situ reporter) PMID:30745431
- lin-29: (Nematoda Life Stage, immunohistochemistry) PMID:31164416
- lin-4: (Nematoda Life Stage, in situ reporter) PMID:20937268
- lin-59 (putative histone-lysine N-methyltransferase lin-59): (Nematoda Life Stage, RNA in situ) PMID:29702639
- lin-66: (Nematoda Life Stage, in situ reporter) PMID:11928496
- lin-7: (Nematoda Life Stage, expression assay) PMID:33526581; (L3 larva Ce, expression assay) PMID:33526581
- lir-1: (Nematoda Life Stage, in situ reporter) PMID:10224256
- lir-3: (Nematoda Life Stage, in situ reporter) PMID:17244357
- lis-1: (Nematoda Life Stage, in situ reporter) PMID:17376425
- lit-1: (Nematoda Life Stage, in situ reporter) PMID:20624379
- lnkn-1: (Nematoda Life Stage, in situ reporter) PMID:15338614
- lrk-1: (Nematoda Life Stage, in situ reporter) PMID:17346966
- lyst-1: (Nematoda Life Stage, in situ reporter) PMID:26822177
- M03E7.1: (Nematoda Life Stage, in situ reporter) PMID:15338614
- M106.3: (Nematoda Life Stage, in situ reporter) PMID:15338614
- M176.5: (Nematoda Life Stage, in situ reporter) PMID:15987632
- mab-5: (Nematoda Life Stage, in situ reporter) PMID:1346230
- maco-1: (Nematoda Life Stage, in situ reporter) PMID:21589894
- madd-2: (Nematoda Life Stage, in situ reporter) PMID:21338947; (Nematoda Life Stage, in situ reporter) PMID:20627077
- madd-4: (Nematoda Life Stage, in situ reporter) PMID:15723795
- maea-1: (Nematoda Life Stage, in situ reporter) PMID:15338614
- magi-1: (Nematoda Life Stage, immunohistochemistry) PMID:21034729
- magu-4: (Nematoda Life Stage, in situ reporter) PMID:7581455
- mai-1: (Nematoda Life Stage, in situ reporter) PMID:28829773
- mai-2 (ATPase inhibitor mai-2, mitochondrial): (all stages Ce, in situ reporter) PMID:28829773
- maph-1.1: (Nematoda Life Stage, expression assay) PMID:27506200
- mask-1: (Nematoda Life Stage, in situ reporter) PMID:15338614
- max-1: (Nematoda Life Stage, in situ reporter) PMID:12062040
- mbl-1: (Nematoda Life Stage, in situ reporter) PMID:25673135; (Nematoda Life Stage, in situ reporter) PMID:31322498
- mcp-1: (Nematoda Life Stage, in situ reporter) PMID:21507950
- mdl-1: (Nematoda Life Stage, in situ reporter) PMID:26430702; (Nematoda Life Stage, in situ reporter) PMID:9764821
- mec-12: (Nematoda Life Stage, in situ reporter) PMID:15338614
- mec-2: (Nematoda Life Stage, in situ reporter) PMID:15338614
- mec-8: (Nematoda Life Stage, in situ reporter) PMID:31322498
- mef-2: (Nematoda Life Stage, immunohistochemistry) PMID:10882527
- mek-1: (Nematoda Life Stage, in situ reporter) PMID:18809575
- met-1: (Nematoda Life Stage, RNA in situ) PMID:29702639
- met-2: (Nematoda Life Stage, RNA in situ) PMID:29702639
- mfsd-6: (Nematoda Life Stage, in situ reporter) PMID:15338614
- mgrn-1: (Nematoda Life Stage, in situ reporter) PMID:17046742; (Nematoda Life Stage, in situ reporter) PMID:15338614
- mig-15 (Serine/threonine-protein kinase mig-15): (Nematoda Life Stage, in situ reporter) PMID:18840424
- mig-38: (Nematoda Life Stage, in situ reporter) PMID:22732572
- mig-6: (Nematoda Life Stage, in situ reporter) PMID:15338614
- mir-2: (Nematoda Life Stage, in situ reporter) PMID:29481550
- mir-234: (Nematoda Life Stage, in situ reporter) PMID:29481550
- mir-238: (Nematoda Life Stage, in situ reporter) PMID:38011256
- mir-239.2: (Nematoda Life Stage, in situ reporter) PMID:38011256
- mir-245 (ncRNA): (Nematoda Life Stage, in situ reporter) PMID:29481550
- mir-247: (Nematoda Life Stage, in situ reporter) PMID:19235721
- mir-52: (Nematoda Life Stage, in situ reporter) PMID:20421599
- mir-53 (ncRNA): (Nematoda Life Stage, in situ reporter) PMID:29481550; (Nematoda Life Stage, in situ reporter) PMID:20421599
- mir-54: (Nematoda Life Stage, in situ reporter) PMID:20421599
- mir-55: (Nematoda Life Stage, in situ reporter) PMID:20421599
- mir-56: (Nematoda Life Stage, in situ reporter) PMID:20421599
- mir-63: (Nematoda Life Stage, in situ reporter) PMID:26430702
- mir-71: (Nematoda Life Stage, in situ reporter) PMID:26430702; (Nematoda Life Stage, in situ reporter) PMID:22482727
- mir-793: (Nematoda Life Stage, in situ reporter) PMID:29481550
- mir-83: (Nematoda Life Stage, in situ reporter) PMID:31645592; (all stages Ce, in situ reporter) PMID:30595472
- miro-1: (Nematoda Life Stage, in situ reporter) PMID:27064409
- misc-1: (Nematoda Life Stage, in situ reporter) PMID:21448454
- miz-1: (Nematoda Life Stage, in situ reporter) PMID:15338614
- mkk-4: (Nematoda Life Stage, in situ reporter) PMID:11733138
- mlk-1: (Nematoda Life Stage, in situ reporter) PMID:18809575
- mlp-1: (Nematoda Life Stage, in situ reporter) PMID:15338614
- mml-1: (Nematoda Life Stage, in situ reporter) PMID:27001890
- mnp-1: (fully-elongated embryo Ce, in situ reporter) PMID:28238735; (elongating embryo Ce, in situ reporter) PMID:28238735; 2 more
- mon-2: (Nematoda Life Stage, in situ reporter) PMID:34860542
- mps-2: (embryo Ce, in situ reporter) PMID:33259792
- mpz-1: (Nematoda Life Stage, in situ reporter) PMID:30417267
- mrp-1: (Nematoda Life Stage, in situ reporter) PMID:15983401
- mrp-5: (Nematoda Life Stage, in situ reporter) PMID:11997343; (Nematoda Life Stage, in situ reporter) PMID:24836561; 1 more
- mrpl-18: (Nematoda Life Stage, in situ reporter) PMID:17244357
- msra-1 (peptide-methionine (S)-S-oxide reductase): (Nematoda Life Stage, in situ reporter) PMID:19747232
- mstr-1: (Nematoda Life Stage, in situ reporter) PMID:15338614
- mtch-1: (Nematoda Life Stage, in situ reporter) PMID:28127879
- mtm-6: (Nematoda Life Stage, in situ reporter) PMID:25479419
- mtm-9: (Nematoda Life Stage, in situ reporter) PMID:21076391
- mxl-3: (Nematoda Life Stage, in situ reporter) PMID:23040073
- myo-2: (Nematoda Life Stage, in situ reporter) PMID:7925019
- myrf-1 (Myelin regulatory factor homolog 1, N-terminal): (L1 larva Ce, expression assay) PMID:33950834
- nab-1: (Nematoda Life Stage, in situ reporter) PMID:17151015
- nas-39 (Zinc metalloproteinase nas-39): (Nematoda Life Stage, in situ reporter) PMID:20109220
- nck-1: (Nematoda Life Stage, in situ reporter) PMID:15338614
- ncx-9: (Nematoda Life Stage, in situ reporter) PMID:23893482
- ndk-1: (Nematoda Life Stage, in situ reporter) PMID:15338614
- ndx-1: (Nematoda Life Stage, in situ reporter) PMID:17848203; (Nematoda Life Stage, in situ reporter) PMID:21611156
- nekl-3: (Nematoda Life Stage, in situ reporter) PMID:25523392
- nep-2: (Nematoda Life Stage, in situ reporter) PMID:20929849
- nfyb-1: (all stages Ce, expression assay) PMID:32694663
- ngp-1: (Nematoda Life Stage, in situ reporter) PMID:15338614
- nhl-2: (Nematoda Life Stage, in situ reporter) PMID:15338614
- nhr-108: (Nematoda Life Stage, in situ reporter) PMID:22759833
- nhr-137 (NR LBD domain-containing protein;Nuclear receptor): (Nematoda Life Stage, in situ reporter) PMID:17244357
- nhr-178: (Nematoda Life Stage, in situ reporter) PMID:26430702
- nhr-181: (Nematoda Life Stage, in situ reporter) PMID:17244357
- nhr-235: (Nematoda Life Stage, in situ reporter) PMID:17606643
- nhr-253: (Nematoda Life Stage, in situ reporter) PMID:17606643
- nhr-37: (Nematoda Life Stage, in situ reporter) PMID:17244357
- nhr-4: (Nematoda Life Stage, in situ reporter) PMID:17606643
- nhr-46: (Nematoda Life Stage, in situ reporter) PMID:23586691
- nhr-49: (adult Ce, in situ reporter) PMID:25474470; (larva Ce, in situ reporter) PMID:25474470; 1 more
- nhr-50: (Nematoda Life Stage, in situ reporter) PMID:17606643
- nhr-65: (Nematoda Life Stage, in situ reporter) PMID:17244357
- nhr-83 (pseudo): (Nematoda Life Stage, in situ reporter) PMID:10545240
- nhx-5: (Nematoda Life Stage, in situ reporter) PMID:27435670; (Nematoda Life Stage, in situ reporter) PMID:12021279
- nipi-3: (Nematoda Life Stage, expression assay) PMID:27927209
- nkat-3: (Nematoda Life Stage, in situ reporter) PMID:25594177
- nkb-1: (Nematoda Life Stage, in situ reporter) PMID:24098140
- nkcc-1 (Solute carrier family 12 member 1;Solute carrier family 12 member 9): (Nematoda Life Stage, in situ reporter) PMID:25644702
- nlf-1: (Nematoda Life Stage, in situ reporter) PMID:28325749
- nlg-1 (Carboxylesterase type B domain-containing protein;Neuroligin-1): (Nematoda Life Stage, in situ reporter) PMID:21611156
- nlp-21: (Nematoda Life Stage, in situ reporter) PMID:17606643
- nmt-1: (Nematoda Life Stage, in situ reporter) PMID:15338614
- nnt-1: (Nematoda Life Stage, in situ reporter) PMID:23312285
- nobh-1 (RNA-binding protein NOB1): (Nematoda Life Stage, in situ reporter) PMID:17411345
- nog-1 (Nucleolar GTP-binding protein 1): (Nematoda Life Stage, in situ reporter) PMID:24552710
- nphp-2: (Nematoda Life Stage, in situ reporter) PMID:22393243
- npp-19: (Nematoda Life Stage, in situ reporter) PMID:15338614
- npr-11: (Nematoda Life Stage, in situ reporter) PMID:20364145
- npr-12: (Nematoda Life Stage, in situ reporter) PMID:29301098
- npr-18: (Nematoda Life Stage, in situ reporter) PMID:22124329
- npr-22: (Nematoda Life Stage, in situ reporter) PMID:26949257
- npr-29: (Nematoda Life Stage, in situ reporter) PMID:34741504
- npr-31: (Nematoda Life Stage, in situ reporter) PMID:34741504
- npr-4: (Nematoda Life Stage, in situ reporter) PMID:26949257
- nrde-3: (Nematoda Life Stage, expression assay) PMID:36790166
- nrx-1: (Nematoda Life Stage, in situ reporter) PMID:21055481
- nsf-1: (Nematoda Life Stage, in situ reporter) PMID:33378642; (Nematoda Life Stage, in situ reporter) PMID:16769048
- nssp-63: (Nematoda Life Stage, in situ reporter) PMID:17606643
- nssp-7: (Nematoda Life Stage, in situ reporter) PMID:15338614
- nsy-1: (Nematoda Life Stage, in situ reporter) PMID:11336672
- nsy-4 (Clc-like protein): (L1 larva Ce, in situ reporter) PMID:16880124
- ntl-2.1: (Nematoda Life Stage, in situ reporter) PMID:15338614
- obr-3 (PH domain-containing protein): (Nematoda Life Stage, in situ reporter) PMID:11473578
- octr-1 (G-protein coupled receptors family 1 profile domain-containing protein): (Nematoda Life Stage, in situ reporter) PMID:15338614
- ogt-1: (Nematoda Life Stage, in situ reporter) PMID:25419848
- oig-1: (Nematoda Life Stage, in situ reporter) PMID:15723795
- oig-2: (Nematoda Life Stage, in situ reporter) PMID:21611156
- old-1: (Nematoda Life Stage, in situ reporter) PMID:11591319
- osta-2: (Nematoda Life Stage, in situ reporter) PMID:23482491
- osta-3: (Nematoda Life Stage, in situ reporter) PMID:23482491
- otpl-2: (larva Ce, in situ reporter) PMID:20226563; (adult Ce, in situ reporter) PMID:20226563
- otub-1: (Nematoda Life Stage, in situ reporter) PMID:21611156
- paa-1: (Nematoda Life Stage, in situ reporter) PMID:15338614
- pab-1 (Polyadenylate-binding protein): (Nematoda Life Stage, immunohistochemistry) PMID:28495447
- pals-2: (Nematoda Life Stage, in situ reporter) PMID:29103937
- par-1: (Nematoda Life Stage, in situ reporter) PMID:15338614
- pat-2: (Nematoda Life Stage, in situ reporter) PMID:17046742; (Nematoda Life Stage, in situ reporter) PMID:15338614
- pat-4: (Nematoda Life Stage, in situ reporter) PMID:15338614
- pbo-1: (Nematoda Life Stage, in situ reporter) PMID:21865588
- pbrm-1: (Nematoda Life Stage, in situ reporter) PMID:15338614
- pcbd-1: (Nematoda Life Stage, in situ reporter) PMID:25808955
- pcca-1: (Nematoda Life Stage, in situ reporter) PMID:17046742
- pde-1: (Nematoda Life Stage, in situ reporter) PMID:15338614
- pde-2: (Nematoda Life Stage, in situ reporter) PMID:15338614
- pde-4: (L1 larva Ce, in situ reporter) PMID:29033363
- pdf-1: (Nematoda Life Stage, in situ reporter) PMID:33378642
- pdfr-1: (Nematoda Life Stage, RNA in situ) PMID:30024377; (Nematoda Life Stage, in situ reporter) PMID:23143519
- pdr-1: (Nematoda Life Stage, in situ reporter) PMID:16204351
- pef-1: (Nematoda Life Stage, in situ reporter) PMID:11997343
- pek-1: (Nematoda Life Stage, in situ reporter) PMID:16184190
- peli-1: (Nematoda Life Stage, in situ reporter) PMID:15338614
- pen-2: (Nematoda Life Stage, in situ reporter) PMID:12110170
- pes-7: (Nematoda Life Stage, in situ reporter) PMID:15338614
- pezo-1: (Nematoda Life Stage, in situ reporter) PMID:35100363
- pfd-6: (all stages Ce, in situ reporter) PMID:30478249
- pfk-1.1 (ATP-dependent 6-phosphofructokinase 1): (Nematoda Life Stage, in situ reporter) PMID:32853565; (Nematoda Life Stage, in situ reporter) PMID:27068791; 1 more
- pfn-1: (Nematoda Life Stage, in situ reporter) PMID:16317718
- pfn-2: (L3 larva Ce, in situ reporter) PMID:22901814
- pgam-5: (Nematoda Life Stage, in situ reporter) PMID:23040073
- pgrn-1: (Nematoda Life Stage, in situ reporter) PMID:21368173
- phac-1 (Phosphatase and actin regulator 2): (Nematoda Life Stage, in situ reporter) PMID:15338614
- phaf-1: (Nematoda Life Stage, in situ reporter) PMID:38869949
- phb-1: (Nematoda Life Stage, in situ reporter) PMID:19812672
- phb-2: (Nematoda Life Stage, in situ reporter) PMID:19812672
- phlp-2: (Nematoda Life Stage, in situ reporter) PMID:11997343
- phm-2 (Pharyngeal muscle protein 2): (Nematoda Life Stage, in situ reporter) PMID:30965033
- pinn-4: (Nematoda Life Stage, in situ reporter) PMID:11997343
- pitp-1: (Nematoda Life Stage, in situ reporter) PMID:21502506
- pitr-1: (Nematoda Life Stage, in situ reporter) PMID:27449055
- pkd-2: (Nematoda Life Stage, in situ reporter) PMID:17606643
- pkn-1: (Nematoda Life Stage, in situ reporter) PMID:21277858
- plc-1: (Nematoda Life Stage, in situ reporter) PMID:15355798
- pmk-3 (Mitogen-activated protein kinase pmk-3;mitogen-activated protein kinase): (Nematoda Life Stage, in situ reporter) PMID:15707898
- png-1: (Nematoda Life Stage, in situ reporter) PMID:20130186
- ppk-1: (Nematoda Life Stage, in situ reporter) PMID:15338614
- ppk-2: (Nematoda Life Stage, in situ reporter) PMID:15338614
- pptr-1: (Nematoda Life Stage, in situ reporter) PMID:15338614
- pqbp-1.1: (Nematoda Life Stage, in situ reporter) PMID:15338614
- pqm-1: (Nematoda Life Stage, in situ reporter) PMID:26430702
- prdx-2: (Nematoda Life Stage, immunohistochemistry) PMID:19064914
- pros-1: (Nematoda Life Stage, in situ reporter) PMID:26024448
- prx-5: (Nematoda Life Stage, in situ reporter) PMID:24086720
- pry-1: (all stages Ce, in situ reporter) PMID:33319173
- ptb-1: (Nematoda Life Stage, in situ reporter) PMID:17046742; (Nematoda Life Stage, in situ reporter) PMID:27198602
- ptl-1: (Nematoda Life Stage, immunohistochemistry) PMID:23525010; (Nematoda Life Stage, in situ reporter) PMID:21408209
- ptp-1: (Nematoda Life Stage, in situ reporter) PMID:11890665
- ptp-3: (Nematoda Life Stage, immunohistochemistry) PMID:11959824
- ptrn-1: (adult Ce, in situ reporter) PMID:26371552; (Nematoda Life Stage, in situ reporter) PMID:24569477; 1 more
- pxd-1: (Nematoda Life Stage, in situ reporter) PMID:15338614
- pxn-1 (Peroxidasin homolog pxn-1): (Nematoda Life Stage, in situ reporter) PMID:25475546
- pyp-1: (Nematoda Life Stage, in situ reporter) PMID:17981157
- R07E5.7: (Nematoda Life Stage, in situ reporter) PMID:21611156
- R07G3.8: (Nematoda Life Stage, in situ reporter) PMID:15338614
- R08D7.5: (Nematoda Life Stage, in situ reporter) PMID:7581455
- R102.2: (Nematoda Life Stage, in situ reporter) PMID:17606643
- R13H4.5: (Nematoda Life Stage, in situ reporter) PMID:11997343
- R13H7.2: (Nematoda Life Stage, in situ reporter) PMID:17046742
- R144.10: (Nematoda Life Stage, in situ reporter) PMID:15338614
- R144.11: (Nematoda Life Stage, in situ reporter) PMID:15338614
- R148.3: (all stages Ce, in situ reporter) PMID:28620088
- rab-1: (Nematoda Life Stage, in situ reporter) PMID:15338614
- rab-28: (Nematoda Life Stage, in situ reporter) PMID:32101165
- rab-3 (Ras-related protein Rab-3): (Nematoda Life Stage, immunohistochemistry) PMID:9334382; (Nematoda Life Stage, in situ reporter) PMID:33378642
- rab-6.1: (Nematoda Life Stage, in situ reporter) PMID:26891225
- rab-6.2: (Nematoda Life Stage, in situ reporter) PMID:22213799; (Nematoda Life Stage, in situ reporter) PMID:23792950
- rac-2: (Nematoda Life Stage, in situ reporter) PMID:12506000
- rack-1: (Nematoda Life Stage, in situ reporter) PMID:21124943
- rad-23 (UV excision repair protein RAD23): (newly molted young adult hermaphrodite Ce, in situ reporter) PMID:26490867
- rad-8: (Nematoda Life Stage, in situ reporter) PMID:21895890
- ral-1: (Nematoda Life Stage, in situ reporter) PMID:21238927
- rap-1: (Nematoda Life Stage, in situ reporter) PMID:26044593
- rbf-1: (Nematoda Life Stage, in situ reporter) PMID:11717359
- rbm-26: (Nematoda Life Stage, in situ reporter) PMID:17244357
- rbm-39: (Nematoda Life Stage, in situ reporter) PMID:25673135
- rbpl-1: (Nematoda Life Stage, in situ reporter) PMID:23536819
- rfl-1: (Nematoda Life Stage, in situ reporter) PMID:15338614
- rga-6: (Nematoda Life Stage, in situ reporter) PMID:15338614
- rgef-1: (Nematoda Life Stage, expression assay) PMID:11493519; (Nematoda Life Stage, in situ reporter) PMID:15979604
- rgs-1: (Nematoda Life Stage, in situ reporter) PMID:10950865
- rgs-9: (Nematoda Life Stage, in situ reporter) PMID:15338614
- rhgf-2: (Nematoda Life Stage, in situ reporter) PMID:17046742; (Nematoda Life Stage, in situ reporter) PMID:22363657
- rib-1: (Nematoda Life Stage, in situ reporter) PMID:28068429
- ric-19: (Nematoda Life Stage, in situ reporter) PMID:11029035
- ric-3: (Nematoda Life Stage, in situ reporter) PMID:11867529
- ric-7: (Nematoda Life Stage, in situ reporter) PMID:24631238; (Nematoda Life Stage, in situ reporter) PMID:22275875
- ric-8: (Nematoda Life Stage, immunohistochemistry) PMID:10985349
- rimb-1: (Nematoda Life Stage, in situ reporter) PMID:33378642
- rnf-145: (Nematoda Life Stage, in situ reporter) PMID:15338614
- rnr-1: (Nematoda Life Stage, in situ reporter) PMID:15338614
- rop-1: (Nematoda Life Stage, in situ reporter) PMID:17244357
- rpl-12: (Nematoda Life Stage, in situ reporter) PMID:15338614
- rpl-17 (Large ribosomal subunit protein uL22): (Nematoda Life Stage, in situ reporter) PMID:15338614
- rpl-19: (Nematoda Life Stage, in situ reporter) PMID:15338614
- rpl-32: (Nematoda Life Stage, in situ reporter) PMID:15338614
- rpl-34: (Nematoda Life Stage, in situ reporter) PMID:15338614
- rplp-0: (Nematoda Life Stage, in situ reporter) PMID:15338614
- rpm-1: (Nematoda Life Stage, in situ reporter) PMID:15338614; (Nematoda Life Stage, in situ reporter) PMID:10839354
- rpn-13: (Nematoda Life Stage, in situ reporter) PMID:17244357
- rpom-1: (Nematoda Life Stage, in situ reporter) PMID:31217501
- rps-21: (Nematoda Life Stage, in situ reporter) PMID:15338614
- rps-29: (Nematoda Life Stage, in situ reporter) PMID:15338614

Identifier: WBbt:0003679
Parent terms: is a Cell; part of nervous system
Child terms with annotated genes: lateral ganglion right neuron (834); lateral ganglion left neuron (835); interneuron (752); GABAergic neuron (235); retrovesicular ganglion neuron (178); motor neuron (629); pharyngeal neuron (347); preanal ganglion neuron (234); sensory neuron (1198); cloacal neuron (21); dopaminergic neuron (152); head neuron (2579); somatic neuron (1174); tail neuron (1501); ciliated neuron (1197); AUA (55); CAN (113); glutamatergic neuron (187); serotonergic neuron (333); cholinergic neuron (483)
